Organism: Mus musculus
Source: CellMarker 2.0
Tissue: Capillary
Condition: normal

Marker genes (1):
- S100a8 (S100 calcium binding protein A8 (calgranulin A)): experiment (PMID 33692491)

Cell type: Capillary cell, Capillary
Papers: Single-cell transcriptomic analysis of somatosensory neurons uncovers temporal development of neuropathic pain. Cell research 2021 (PMID 33692491)
